Organism: Mus musculus
Source: miEAA, GO Annotations indirect mature

microRNAs (109):
mmu-miR-101a-3p mmu-miR-101b-3p mmu-miR-106a-5p mmu-miR-106b-5p mmu-miR-107-3p mmu-miR-1187 mmu-miR-1192 mmu-miR-1195 mmu-miR-1198-5p mmu-miR-122-5p mmu-miR-124-3p mmu-miR-124-5p mmu-miR-129-5p mmu-miR-130b-3p mmu-miR-133a-5p mmu-miR-139-5p mmu-miR-144-3p mmu-miR-145a-5p mmu-miR-146a-3p mmu-miR-146a-5p mmu-miR-146b-5p mmu-miR-149-5p mmu-miR-155-5p mmu-miR-15a-5p mmu-miR-16-5p
mmu-miR-17-3p mmu-miR-17-5p mmu-miR-181a-5p mmu-miR-181b-5p mmu-miR-185-5p mmu-miR-1896 mmu-miR-1904 mmu-miR-1950 mmu-miR-195a-5p mmu-miR-1971 mmu-miR-1981-5p mmu-miR-199a-5p mmu-miR-202-3p mmu-miR-202-5p mmu-miR-204-5p mmu-miR-20a-5p mmu-miR-20b-5p mmu-miR-210-3p mmu-miR-212-5p mmu-miR-21a-5p mmu-miR-223-3p mmu-miR-24-3p mmu-miR-26a-5p mmu-miR-27b-3p mmu-miR-297a-5p
mmu-miR-297b-5p mmu-miR-297c-5p mmu-miR-298-5p mmu-miR-29b-2-5p mmu-miR-3065-5p mmu-miR-3076-5p mmu-miR-3089-5p mmu-miR-3098-3p mmu-miR-31-5p mmu-miR-3105-3p mmu-miR-3110-5p mmu-miR-327 mmu-miR-329-3p mmu-miR-335-3p mmu-miR-340-5p mmu-miR-343 mmu-miR-3473a mmu-miR-3473c mmu-miR-34a-3p mmu-miR-34a-5p mmu-miR-34c-5p mmu-miR-362-3p mmu-miR-362-5p mmu-miR-377-3p mmu-miR-380-3p
mmu-miR-429-3p mmu-miR-449a-5p mmu-miR-466a-5p mmu-miR-466b-5p mmu-miR-466c-5p mmu-miR-466d-5p mmu-miR-466e-5p mmu-miR-466f-3p mmu-miR-466i-3p mmu-miR-466i-5p mmu-miR-466k mmu-miR-466l-5p mmu-miR-466o-5p mmu-miR-466p-5p mmu-miR-467f mmu-miR-493-3p mmu-miR-495-3p mmu-miR-497a-5p mmu-miR-503-5p mmu-miR-5101 mmu-miR-511-3p mmu-miR-5125 mmu-miR-546 mmu-miR-669b-5p mmu-miR-669f-3p
mmu-miR-675-3p mmu-miR-712-5p mmu-miR-713 mmu-miR-741-3p mmu-miR-7b-5p mmu-miR-877-3p mmu-miR-882 mmu-miR-9-5p mmu-miR-93-5p

microRNA set: negative regulation of ossification (GO:0030279)
